TG(20:1(11Z)/18:2(9Z,12Z)/22:5(7Z,10Z,13Z,16Z,19Z))
Homo sapiens, Harmonizome dataset HMDB Metabolites of Enzymes

Link: http://www.hmdb.ca/metabolites/HMDB50601
Set type: metabolite
Association: protein-metabolite associations by manual literature curation
Measurement: association by literature curation

Genes (34):
APOA1 APOA4 APOA5 APOB APOC3 APOE CD36 CEL CES1 CETP CPT1A CPT1B CPT2 DGAT1 DGAT2 LIPA LIPC LIPE LIPF LIPG LPL MGLL MOGAT1 MOGAT2 MOGAT3
MTTP P4HB PLB1 PNLIP PNLIPRP1 PNLIPRP2 PNPLA3 PNPLA4 SLC27A1
